GeneSigDB
Organism: Homo sapiens
Source: Enrichr
Each entry lists gene signatures transcribed from tables of published papers.

19047894-Table2b: ZFYVE16, RAB29, CBLB, RHOB
11884566-Table1: BMP4, VWF, CD81, DAD1, TIMP1
15870177-TableS1b: LTA, CXCL1, CX3CL1, PTGS2
19674463-Table2: TPM3, HEATR3, CNPY3, OGT, ANAPC7, PRR13, SNAP29
19101988-Table2b: AC100786.1, NOL4, GNAI1
19101988-Table2c: MS4A1
17885619-Table5b: FUCA1, COLEC12, KCNMA1, HTRA1, MAFB, CD36
11920564-Table2: NPM1, AC004086.1, RPL22, FTH1, MIF, IKZF1, CD37, FCER2
11757704-Table1a: IRAG2, MYBL1
11757704-Table1b: DCTD, PTPN2, MZF1, CCND2, KCNA3, MCL1, ETV6
19930681-Table2-4: ESR1, MMP11
18086899-Table4: GZMB, B3GAT1, CD28, BCL2, CD38, CCR7, PRSS23
11406539-table4: MMP7, KCNJ11, GSTM1, CFL1, CLU, MGST1, HTR5BP, SOD1
15387888-Table1b: JUND, MAT2A, MAP2K1, UQCRC2, ETV4
15387888-Table1a: NFKBIA, CYP2A13, AKR1C1, PHB1, FOS, JUNB, RND3, PPIB
16501597-Table2: EGR2, GADD45B, HEY1, FOSB, SIAH2, JUNB, KLF4
18317805-Table1: TBP, ACTB, B2M, GAPDH
12508342-Table1B: TRAF5, BCL2A1, GAS1, CASP3, KRT7
20179162-Table3c: BBC3, BCL2L1, BCL2, BID, MCL1, BCL2L2
20179162-Table3a: ALAS2, SYNGR3, HBB, HTATIP2, CCNG1, MIR22HG, ST3GAL2, RTL8C
17245340-SuppTable1: MYL5, UBC, DCD, SCGB2A2, S100A7, DKK1
12588891-Figure2: TNF, CCR7, CD44
20179162-Table2a: TMBIM1, FZD2, NOTCH2, MME, SLC2A3, MTARC1, MFGE8
20179162-Table2c: BCL2, PMAIP1, BID, MCL1
11298116-Table1: PCNA, CD2, TIMP1, CCR7
16166618-SuppTable2: AKAP13, RBL2, FAM13A, CDK11B, E2F3, PPP1R10, UPF3AP1
16289389-Table2b: PTPRC, DUT, MYCBP2, PAX5, HEATR6, RPL27, SRRM1, VAV3
17640171-Table3: ATF3, CXCL12, MMP7, ADI1, MMP2, TFPI2, DNMT1
15520857-Table2: GSTA3, AKR1B7
14755241-Table3b: IGFBP2, TFAP4, GPX2, ID2, ASCL1
20448109-Table1b: MIR186, MIR342, MIR376C, MIR223, MIR423, MIR191, MIR150, MIR181A1
12086872-Table12f: CD3D
12086872-Table12b: PBX1
15342952-Table5: EDN1, TMCC1, TAGLN, AP1S1, SLC2A3, MT1X, DKK1, IER3
19695104-AF1-1: CCNB2, CDK6, SMURF1, TRIM25, SFN, ESR1, TP53
15149732-table2: NELL2, PLCB4, PHLDA1, CDK6, PTPRK, MAGEA10
15149732-table3: PCSK2, PCSK1, TAGLN, PCSK5
16909099-SuppTable4: MBD1, LHX2, KIR2DS4, MAGEA3, ETV1, MET
11165872-Table1: JUP, CD9, DDIT3, CTNNA1, MET
20117289-Table2a: CST4, CLIC6, LRG_3, ANKRD30A, GLYATL2, LRRC17, TBC1D9
